Organism: Caenorhabditis elegans
Source: Alliance of Genome Resources curated wild-type expression

Genes expressed here (5):
- pes-1 (Forkhead box protein pes-1): (Nematoda Life Stage, in situ reporter) PMID:8162851
- ten-1 (EGF-like domain-containing protein;Teneurin-1;Tox-GHH domain-containing protein): (Nematoda Life Stage, in situ reporter) PMID:15936327
- hlh-2 (Helix-loop-helix protein hlh-2): (Nematoda Life Stage, immunohistochemistry) PMID:9187144
- egl-18 (Putative transcription factor egl-18): (Nematoda Life Stage, in situ reporter) PMID:11532911
- elt-6 (Transcription factor elt-6): (Nematoda Life Stage, in situ reporter) PMID:11532911

Structure: ABplpaaap
embryonic cell
Identifier: WBbt:0006313
Parent terms: is a embryonic cell
